Organism: Homo sapiens
Source: GenCC gene-disease validity submissions

Genes (1):
- CDK5 (cyclin dependent kinase 5): limited (autosomal recessive, Ambry Genetics); strong (autosomal recessive, Labcorp Genetics (formerly Invitae)) PMID:8855328 PMID:15067135

Disease: lissencephaly 7 with cerebellar hypoplasia
Identifier: MONDO:0014596
